Organism: Schizosaccharomyces pombe
Source: PomBase single-locus phenotype annotations

Genes whose perturbation gives this phenotype (1):
- lem2 (LEM domain nuclear inner membrane protein Heh1/Lem2): lem2+ (wild_type, Overexpression, Western blot assay) PMID:41917004; lem2(LEM+BBM) (partial_amino_acid_deletion, Overexpression, Western blot assay) PMID:41917004

Phenotype: decreased nucleophagy during nitrogen starvation
A cellular process phenotype in which autophagic degradation of the nucleus during nitrogen starvation is decreased.
Identifier: FYPO:0008087
Parent terms: is a decreased nucleophagy
